Organism: Mus musculus
Source: TransmiR v3, ChIP-seq

Level 1: binding at a predicted promoter (247):
mmu-let-7c-1, mmu-mir-101c, mmu-mir-10a, mmu-mir-1195, mmu-mir-12180, mmu-mir-12181, mmu-mir-12182, mmu-mir-12185, mmu-mir-12186, mmu-mir-12187, mmu-mir-12188, mmu-mir-12191, mmu-mir-12192, mmu-mir-12193, mmu-mir-12194, mmu-mir-12195, mmu-mir-12196, mmu-mir-12197, mmu-mir-12198, mmu-mir-122, mmu-mir-12201, mmu-mir-12202, mmu-mir-12204, mmu-mir-12206, mmu-mir-122b,
mmu-mir-1231, mmu-mir-124-2, mmu-mir-125b-2, mmu-mir-126a, mmu-mir-1271, mmu-mir-129-1, mmu-mir-130c, mmu-mir-132, mmu-mir-133a-1, mmu-mir-135b, mmu-mir-138-2, mmu-mir-141, mmu-mir-142b, mmu-mir-181c, mmu-mir-181d, mmu-mir-187, mmu-mir-1895, mmu-mir-1897, mmu-mir-1901, mmu-mir-1905, mmu-mir-1932, mmu-mir-1941, mmu-mir-1945, mmu-mir-1946b, mmu-mir-1953,
mmu-mir-1962, mmu-mir-1968, mmu-mir-196a-1, mmu-mir-1970b, mmu-mir-1970c, mmu-mir-1a-2, mmu-mir-200c, mmu-mir-203b, mmu-mir-204, mmu-mir-212, mmu-mir-219a-1, mmu-mir-21c, mmu-mir-26a-1, mmu-mir-290b, mmu-mir-292b, mmu-mir-297a-2, mmu-mir-297a-3, mmu-mir-297a-4, mmu-mir-297b, mmu-mir-297c, mmu-mir-3059, mmu-mir-3079, mmu-mir-3083b, mmu-mir-3086, mmu-mir-3089,
mmu-mir-3093, mmu-mir-326, mmu-mir-342, mmu-mir-344-2, mmu-mir-3471-1, mmu-mir-3473c, mmu-mir-3473h, mmu-mir-34a, mmu-mir-3965, mmu-mir-3967, mmu-mir-466a, mmu-mir-466b-1, mmu-mir-466b-2, mmu-mir-466b-3, mmu-mir-466b-4, mmu-mir-466b-5, mmu-mir-466b-6, mmu-mir-466b-7, mmu-mir-466b-8, mmu-mir-466c-1, mmu-mir-466c-2, mmu-mir-466c-3, mmu-mir-466d, mmu-mir-466e, mmu-mir-466f-1,
mmu-mir-466f-2, mmu-mir-466f-3, mmu-mir-466g, mmu-mir-466h, mmu-mir-466l, mmu-mir-466m, mmu-mir-466n, mmu-mir-466o, mmu-mir-466p, mmu-mir-467a-1, mmu-mir-467a-10, mmu-mir-467a-2, mmu-mir-467a-3, mmu-mir-467a-4, mmu-mir-467a-5, mmu-mir-467a-6, mmu-mir-467a-7, mmu-mir-467a-8, mmu-mir-467a-9, mmu-mir-467b, mmu-mir-467c, mmu-mir-467d, mmu-mir-467e, mmu-mir-468, mmu-mir-484,
mmu-mir-490, mmu-mir-497b, mmu-mir-499, mmu-mir-5103, mmu-mir-5104b, mmu-mir-5112, mmu-mir-5119, mmu-mir-5124a, mmu-mir-5129, mmu-mir-5135, mmu-mir-5136, mmu-mir-5615-1, mmu-mir-5615-2, mmu-mir-5620, mmu-mir-5627, mmu-mir-615, mmu-mir-6236, mmu-mir-6347, mmu-mir-6348, mmu-mir-6349, mmu-mir-6361, mmu-mir-6362, mmu-mir-6369, mmu-mir-6372, mmu-mir-6376,
mmu-mir-6377, mmu-mir-6385, mmu-mir-6394, mmu-mir-6395, mmu-mir-6406, mmu-mir-6413, mmu-mir-6416, mmu-mir-6420, mmu-mir-6546, mmu-mir-669a-1, mmu-mir-669a-10, mmu-mir-669a-11, mmu-mir-669a-12, mmu-mir-669a-2, mmu-mir-669a-3, mmu-mir-669a-4, mmu-mir-669a-5, mmu-mir-669a-6, mmu-mir-669a-7, mmu-mir-669a-8, mmu-mir-669a-9, mmu-mir-669b, mmu-mir-669c, mmu-mir-669d, mmu-mir-669d-2,
mmu-mir-669e, mmu-mir-669f, mmu-mir-669g, mmu-mir-669h, mmu-mir-669i, mmu-mir-669j, mmu-mir-669k, mmu-mir-669l, mmu-mir-669m-1, mmu-mir-669m-2, mmu-mir-669o, mmu-mir-669p-1, mmu-mir-669p-2, mmu-mir-675, mmu-mir-684-2, mmu-mir-688, mmu-mir-6903, mmu-mir-6924, mmu-mir-6927, mmu-mir-6940, mmu-mir-695, mmu-mir-6957, mmu-mir-6961, mmu-mir-6969, mmu-mir-6973a,
mmu-mir-6974, mmu-mir-6980, mmu-mir-6981, mmu-mir-700, mmu-mir-7004, mmu-mir-7011, mmu-mir-7025, mmu-mir-7044, mmu-mir-7055, mmu-mir-708, mmu-mir-7088, mmu-mir-713, mmu-mir-718, mmu-mir-7216, mmu-mir-7226, mmu-mir-7229, mmu-mir-7232, mmu-mir-7233, mmu-mir-7235, mmu-mir-7240, mmu-mir-743a, mmu-mir-743b, mmu-mir-759, mmu-mir-760, mmu-mir-762,
mmu-mir-7656, mmu-mir-7671, mmu-mir-7681, mmu-mir-7688, mmu-mir-804, mmu-mir-8091, mmu-mir-8095, mmu-mir-8096, mmu-mir-8105, mmu-mir-8107, mmu-mir-8109, mmu-mir-8110, mmu-mir-8111, mmu-mir-8120, mmu-mir-879, mmu-mir-9-1, mmu-mir-9-3, mmu-mir-9718, mmu-mir-9768, mmu-mir-99a, mmu-mir-9b-2, mmu-mir-9b-3

Level 2: binding at a promoter supported by high-throughput data (643):
mmu-mir-6962, mmu-mir-7667, mmu-mir-7648, mmu-mir-7672, mmu-mir-7029, mmu-mir-345, mmu-mir-7084, mmu-mir-1197, mmu-mir-7070, mmu-mir-7089, mmu-mir-3103, mmu-mir-5128, mmu-mir-127, mmu-mir-654, mmu-mir-6911, mmu-mir-7051, mmu-mir-6409, mmu-mir-207, mmu-mir-652, mmu-mir-380, mmu-mir-495, mmu-mir-1967, mmu-mir-292a, mmu-mir-200a, mmu-mir-6899,
mmu-mir-2139, mmu-mir-7068, mmu-mir-17, mmu-mir-92a-2, mmu-mir-22, mmu-mir-5113, mmu-mir-744, mmu-mir-687, mmu-mir-6387, mmu-mir-544, mmu-mir-16-1, mmu-mir-6541, mmu-mir-6345, mmu-mir-155, mmu-mir-6921, mmu-mir-433, mmu-mir-7086, mmu-let-7a-2, mmu-mir-6353, mmu-mir-665, mmu-mir-7074, mmu-mir-25, mmu-mir-7032, mmu-mir-1942, mmu-mir-542,
mmu-mir-370, mmu-mir-6960, mmu-mir-496a, mmu-mir-6916, mmu-mir-337, mmu-mir-103-2, mmu-mir-8100, mmu-mir-6992, mmu-mir-8112, mmu-mir-26b, mmu-let-7a-1, mmu-mir-7673, mmu-mir-3101, mmu-mir-7005, mmu-mir-340, mmu-mir-3154, mmu-mir-3099, mmu-mir-30d, mmu-mir-763, mmu-mir-34c, mmu-mir-667, mmu-mir-3473f, mmu-mir-7003, mmu-mir-7092, mmu-mir-203,
mmu-mir-3572, mmu-mir-146b, mmu-mir-5046, mmu-mir-136, mmu-mir-8092, mmu-mir-6994, mmu-mir-1960, mmu-mir-6904, mmu-mir-7231, mmu-mir-697, mmu-mir-491, mmu-mir-6972, mmu-mir-5125, mmu-mir-7021, mmu-mir-673, mmu-mir-7674, mmu-mir-452, mmu-mir-7093, mmu-mir-30a, mmu-mir-6979, mmu-mir-330, mmu-mir-188, mmu-let-7i, mmu-mir-7048, mmu-mir-1843a,
mmu-mir-5114, mmu-mir-6976, mmu-mir-704, mmu-mir-1904, mmu-mir-6400, mmu-mir-682, mmu-mir-6407, mmu-mir-7040, mmu-mir-8118, mmu-mir-6977, mmu-mir-7578, mmu-mir-671, mmu-mir-7027, mmu-mir-1955, mmu-mir-3091, mmu-mir-19b-2, mmu-mir-503, mmu-mir-7009, mmu-mir-301b, mmu-mir-6403, mmu-mir-3067, mmu-mir-410, mmu-mir-1193, mmu-mir-6898, mmu-mir-5098,
mmu-mir-455, mmu-mir-7057, mmu-mir-7663, mmu-mir-3569, mmu-mir-3092, mmu-mir-335, mmu-mir-6539, mmu-mir-1839, mmu-mir-3095, mmu-mir-3082, mmu-mir-99b, mmu-mir-7071, mmu-mir-93, mmu-mir-6952, mmu-mir-6948, mmu-mir-3068, mmu-mir-3077, mmu-mir-7062, mmu-mir-1190, mmu-mir-7646, mmu-mir-7653, mmu-mir-7678, mmu-mir-6929, mmu-mir-1983, mmu-mir-181a-1,
mmu-mir-7682, mmu-mir-301a, mmu-mir-1933, mmu-mir-1903, mmu-mir-6946, mmu-mir-7081, mmu-mir-701, mmu-mir-30c-2, mmu-mir-7670, mmu-mir-6910, mmu-mir-8098, mmu-mir-1892, mmu-mir-20b, mmu-mir-7236, mmu-mir-219c, mmu-mir-5123, mmu-mir-1947, mmu-mir-5625, mmu-mir-7225, mmu-mir-493, mmu-mir-199b, mmu-mir-6915, mmu-mir-7023, mmu-mir-101a, mmu-mir-543,
mmu-mir-679, mmu-mir-362, mmu-mir-28a, mmu-mir-1191a, mmu-mir-7041, mmu-mir-5101, mmu-mir-7213, mmu-mir-7030, mmu-mir-294, mmu-mir-453, mmu-mir-7090, mmu-mir-3057, mmu-mir-6990, mmu-mir-376a, mmu-mir-291a, mmu-mir-3072, mmu-mir-382, mmu-mir-140, mmu-mir-6402, mmu-mir-487b, mmu-mir-96, mmu-mir-6933, mmu-mir-7676-2, mmu-mir-882, mmu-mir-27a,
mmu-mir-693, mmu-mir-6971, mmu-mir-7655, mmu-mir-10b, mmu-mir-7083, mmu-mir-692-2, mmu-mir-16-2, mmu-mir-9-2, mmu-mir-92b, mmu-mir-432, mmu-mir-706, mmu-mir-7118, mmu-mir-709, mmu-mir-6998, mmu-mir-6925, mmu-mir-7008, mmu-mir-2861, mmu-mir-5116, mmu-mir-1247, mmu-mir-5120, mmu-mir-363, mmu-mir-9769, mmu-mir-678, mmu-mir-5131, mmu-mir-125b-1,
mmu-mir-7662, mmu-mir-6931, mmu-mir-369, mmu-mir-3473a, mmu-mir-664, mmu-mir-6901, mmu-mir-7063, mmu-mir-541, mmu-mir-7227, mmu-mir-3076, mmu-mir-7038, mmu-mir-501, mmu-mir-6958, mmu-mir-384, mmu-mir-3618, mmu-mir-6912, mmu-mir-666, mmu-mir-7661, mmu-mir-5107, mmu-mir-3066, mmu-mir-26a-2, mmu-mir-329, mmu-mir-711, mmu-mir-21a, mmu-mir-6996,
mmu-mir-5622, mmu-mir-7036a, mmu-mir-1188, mmu-mir-6999, mmu-mir-719, mmu-mir-24-2, mmu-mir-7650, mmu-mir-486a, mmu-let-7f-2, mmu-mir-146a, mmu-mir-421, mmu-mir-7017, mmu-mir-1981, mmu-mir-7085, mmu-mir-6900, mmu-mir-125a, mmu-mir-1930, mmu-mir-3088, mmu-mir-3081, mmu-mir-7654, mmu-mir-598, mmu-mir-3084-1, mmu-mir-107, mmu-mir-224, mmu-mir-7035,
mmu-mir-100, mmu-mir-7012, mmu-mir-3087, mmu-mir-6984, mmu-let-7e, mmu-mir-429, mmu-mir-6359, mmu-mir-8106, mmu-mir-6902, mmu-mir-6959, mmu-mir-1934, mmu-mir-7065, mmu-mir-3971, mmu-mir-7664, mmu-mir-7077, mmu-mir-6930, mmu-mir-7238, mmu-mir-423, mmu-mir-1949, mmu-mir-7036b, mmu-mir-5130, mmu-mir-6951, mmu-mir-5624, mmu-mir-3473g, mmu-mir-29b-1,
mmu-mir-6950, mmu-mir-1306, mmu-mir-7033, mmu-mir-6995, mmu-mir-324, mmu-mir-32, mmu-mir-6935, mmu-mir-758, mmu-mir-34b, mmu-mir-8102, mmu-mir-500, mmu-mir-485, mmu-mir-7046, mmu-mir-7039, mmu-mir-7668, mmu-mir-23a, mmu-mir-376c, mmu-mir-219b, mmu-mir-7053, mmu-mir-1902, mmu-mir-1966, mmu-mir-7669, mmu-mir-7082, mmu-mir-374b, mmu-mir-434,
mmu-mir-295, mmu-mir-92a-1, mmu-mir-7031, mmu-mir-7069, mmu-mir-8114, mmu-mir-546, mmu-mir-381, mmu-mir-293, mmu-mir-7059, mmu-mir-221, mmu-mir-147, mmu-mir-6997, mmu-mir-350, mmu-mir-694, mmu-mir-6939, mmu-mir-7002, mmu-mir-205, mmu-mir-1929, mmu-mir-18b, mmu-mir-5617, mmu-mir-6352, mmu-mir-1963, mmu-mir-7676-1, mmu-mir-6392, mmu-mir-299a,
mmu-mir-6241, mmu-mir-7073, mmu-mir-1906-1, mmu-mir-30c-1, mmu-mir-361, mmu-mir-5623, mmu-mir-6391, mmu-mir-450a-2, mmu-mir-302d, mmu-mir-6970, mmu-mir-6975, mmu-mir-6769b, mmu-mir-1982, mmu-let-7d, mmu-mir-7666, mmu-mir-7658, mmu-mir-30e, mmu-mir-322, mmu-mir-18a, mmu-mir-1964, mmu-mir-7000, mmu-mir-7677, mmu-mir-7052, mmu-mir-193b, mmu-mir-6954,
mmu-mir-3102, mmu-mir-302a, mmu-mir-3075, mmu-mir-24-1, mmu-mir-6371, mmu-mir-3473d, mmu-mir-211, mmu-mir-6967-1, mmu-mir-290a, mmu-mir-6917, mmu-mir-148a, mmu-mir-3098, mmu-mir-1291, mmu-mir-7026, mmu-mir-7024, mmu-mir-7013, mmu-mir-106a, mmu-mir-27b, mmu-mir-6928, mmu-mir-7018, mmu-mir-1956, mmu-mir-3070-2, mmu-mir-3084-2, mmu-mir-218-1, mmu-mir-1958,
mmu-mir-3061, mmu-mir-191, mmu-mir-19b-1, mmu-mir-365-1, mmu-mir-7066, mmu-mir-574, mmu-mir-101b, mmu-mir-134, mmu-mir-3097, mmu-mir-98, mmu-mir-6936, mmu-mir-412, mmu-mir-3620, mmu-mir-431, mmu-mir-1893, mmu-mir-15a, mmu-mir-6896, mmu-mir-8093, mmu-mir-6978, mmu-mir-7034, mmu-mir-7117, mmu-mir-7212, mmu-mir-6988, mmu-mir-6907, mmu-mir-5710,
mmu-mir-7019, mmu-mir-761, mmu-mir-199a-1, mmu-mir-320, mmu-mir-151, mmu-mir-152, mmu-mir-6934, mmu-mir-686, mmu-mir-1898, mmu-mir-6897, mmu-mir-5132, mmu-mir-450b, mmu-mir-1948, mmu-mir-532, mmu-mir-23b, mmu-mir-339, mmu-mir-1249, mmu-mir-7214, mmu-mir-6989, mmu-mir-341, mmu-mir-5709, mmu-mir-3060, mmu-mir-5618, mmu-mir-8115, mmu-mir-7045,
mmu-mir-5616, mmu-mir-5121, mmu-mir-1192, mmu-mir-7679, mmu-mir-6922, mmu-mir-8094, mmu-mir-3058, mmu-mir-1b, mmu-mir-702, mmu-mir-872, mmu-mir-6944, mmu-mir-3070-1, mmu-mir-149, mmu-mir-877, mmu-mir-6920, mmu-mir-28c, mmu-mir-331, mmu-mir-7049, mmu-mir-7687, mmu-mir-3474, mmu-mir-1907, mmu-mir-6399, mmu-mir-6908, mmu-mir-494, mmu-mir-676,
mmu-mir-7087, mmu-let-7b, mmu-mir-540, mmu-mir-3109, mmu-mir-7115, mmu-mir-1198, mmu-mir-7079, mmu-mir-15b, mmu-mir-3112, mmu-mir-20a, mmu-mir-33, mmu-mir-6964, mmu-mir-677, mmu-mir-707, mmu-mir-7651, mmu-mir-8103, mmu-mir-6943, mmu-mir-351, mmu-mir-7119, mmu-mir-2137, mmu-mir-3062, mmu-mir-7675, mmu-mir-6932, mmu-mir-148b, mmu-mir-142a,
mmu-mir-6418, mmu-mir-7237, mmu-mir-29a, mmu-mir-7665, mmu-mir-6942, mmu-mir-19a, mmu-mir-425, mmu-mir-1191b, mmu-mir-692-1, mmu-mir-668, mmu-mir-6516, mmu-mir-376b, mmu-mir-411, mmu-mir-6945, mmu-mir-721, mmu-mir-7219, mmu-mir-181b-1, mmu-mir-7001, mmu-mir-7028, mmu-mir-7042, mmu-mir-1927, mmu-mir-3535, mmu-mir-6905, mmu-mir-7006, mmu-mir-145a,
mmu-mir-31, mmu-mir-7091, mmu-mir-29b-2, mmu-mir-3473e, mmu-mir-7015, mmu-mir-106b, mmu-mir-539, mmu-mir-6967-2, mmu-mir-185, mmu-mir-7078, mmu-mir-300, mmu-mir-7657, mmu-mir-7050, mmu-mir-5106, mmu-mir-5621, mmu-mir-450a-1, mmu-mir-3113, mmu-mir-8104, mmu-mir-6938, mmu-mir-6937, mmu-mir-193a, mmu-mir-582, mmu-mir-3094, mmu-mir-1894, mmu-mir-214,
mmu-mir-692-3, mmu-mir-8097, mmu-mir-7037, mmu-mir-7054, mmu-mir-466q, mmu-mir-7649, mmu-mir-199a-2, mmu-mir-130a, mmu-mir-7652, mmu-mir-367, mmu-mir-143, mmu-mir-3064, mmu-mir-291b, mmu-mir-103-1, mmu-mir-325, mmu-mir-1668, mmu-mir-6374, mmu-mir-7016, mmu-mir-7a-1, mmu-mir-6913, mmu-mir-377, mmu-mir-302b, mmu-mir-5100, mmu-mir-5133, mmu-mir-1951,
mmu-mir-1938, mmu-mir-409, mmu-mir-378a, mmu-mir-3063, mmu-mir-6965, mmu-mir-3108, mmu-mir-3960, mmu-mir-200b, mmu-mir-222, mmu-mir-7647, mmu-mir-6947, mmu-mir-770, mmu-mir-6986, mmu-mir-130b, mmu-let-7g, mmu-mir-182, mmu-mir-7b, mmu-mir-7061, mmu-mir-705, mmu-mir-7014, mmu-mir-323, mmu-mir-6914, mmu-mir-154, mmu-mir-6993, mmu-mir-379,
mmu-mir-6919, mmu-mir-6966, mmu-mir-6956, mmu-mir-7060, mmu-mir-302c, mmu-mir-210, mmu-mir-7020, mmu-mir-7067, mmu-mir-8101, mmu-mir-698, mmu-mir-1950, mmu-mir-343, mmu-mir-7659, mmu-mir-5619, mmu-mir-6926, mmu-mir-6968, mmu-mir-7064, mmu-mir-7022, mmu-mir-1931, mmu-mir-29c, mmu-mir-183, mmu-mir-6955, mmu-mir-1943, mmu-mir-3069, mmu-mir-186,
mmu-mir-128-1, mmu-mir-1843b, mmu-mir-5134, mmu-mir-6953, mmu-mir-5122, mmu-mir-6987, mmu-mir-7075, mmu-let-7f-1, mmu-mir-1936, mmu-mir-6991, mmu-mir-6918, mmu-mir-7116, mmu-mir-6909, mmu-mir-6963, mmu-mir-8108, mmu-mir-1957a, mmu-let-7c-2, mmu-mir-505

Transcription factor: Tbp (TATA box binding protein)
